Amniota
Gallus gallus, miEAA, MirGeneDB node locus precursor

microRNAs (3):
- gga-mir-1397
- gga-mir-1416
- gga-mir-490
